Gene set: vulva development variant WBPhenotype:0000699
Species: Caenorhabditis elegans
Database: WormEnrichr library RNAi Phenotypes WormBase 2018
Set type: genes associated with a phenotype

Genes (10):
cwn-2 Y82E9BR.10 osm-11 lag-1 mac-1 mbk-2 cacn-1 daf-18 pals-11 epc-1
